Gene list: multicellular organism development (GO:0007275)
Species: Drosophila melanogaster
Database: FlyEnrichr library GO Biological Process GeneRIF
Set type: genes linked to the term through PubMed papers that mention both

Genes (10):
Spase12, Mcm10, Blimp-1, ftz-f1, Fhos, thoc5, shd, Rok, yeti-MBT, Dis3
